# Ventricular compact cell, Heart

Organism: Mus musculus
Source: CellMarker 2.0
Tissue: Heart
Condition: normal

Marker genes (3):
- Itga1 (integrin alpha 1): experiment (PMID 26618511)
- Itga6 (integrin alpha 6): experiment (PMID 26618511)
- Itga5 (integrin alpha 5 (fibronectin receptor alpha)): experiment (PMID 26618511)

Cell Ontology: UBERON:0001083
Papers: Differential Expression Levels of Integrin alpha6 Enable the Selective Identification and Isolation of Atrial and Ventricular Cardiomyocytes. PloS one 2015 (PMID 26618511)
